Organism: Schizosaccharomyces pombe
Source: Gene Ontology annotations
Aspect: molecular function
Evidence codes: IBA biological aspect of ancestor; IEA electronic annotation; IPI physical interaction

Genes annotated directly (1):
- cdc37 (Hsp90 co-chaperone Cdc37): enables, IPI with hsp90 PMID:16098195; IBA

Genes annotated directly: enables, IBA (7):
- bip1
- sks2 (ribosome-associated molecular chaperone Sks2)
- SPOM_SPAC1071.09C (putative DNAJC9 family protein)
- ssa1
- ssa2
- ssc1 (chaperone Ssc1)
- ssz1

Genes annotated directly: enables, IEA (4):
- mdj1 (DNAJ domain-containing protein Mdj1)
- scj1 (DNAJ domain-containing protein Scj1)
- mas5 (DNAJ domain-containing protein Mas5)
- xdj1 (DNAJ protein Xdj1)

Further genes annotated to more specific terms (19):
- cns1 (HSP chaperone complex subunit Cns1)
- dph4 (diphthamide biosynthesis protein Dph4)
- erj5 (DNAJ domain-containing protein Erj5)
- jac1 (DNAJ domain-containing protein Jac1)
- psi1 (DNAJ domain-containing protein Psi1)
- rng3 (UCS-domain protein Rng3)
- rsp1 (random septum position protein, DNAJ domain protein Rsp1)
- sec63 (translocation subcomplex subunit Sec63)
- sec67 (translocation subcomplex subunit Sec72)
- SPOM_SPAC4G9.19 (DNAJB family protein)
- SPOM_SPAC4H3.01 (DNAJ domain-containing protein type Caj1/Djp1)
- SPOM_SPBC17A3.05C (J domain-containing protein)
- SPOM_SPBC3E7.11C (DNAJ domain-containing protein type Caj1/Djp1)
- SPOM_SPCC63.13 (DNAJ (Hsp40) chaperone family protein)
- sti1 (chaperone activator Sti1)
- tel2 (TTT co-chaperone complex LRR repeat subunit Tel2)
- ucp7 (UBA/TPR/DNAJ domain protein Ucp7)
- wos2 (p23 chaperone protein wos2)
- zuo1 (zuotin)

GO term: heat shock protein binding
Binding to a heat shock protein, a protein synthesized or activated in response to heat shock.
Identifier: GO:0031072
Parent terms: is a protein binding
Child terms with annotated genes: Hsp70 protein binding (19); Hsp90 protein binding (6)
